Organism: Homo sapiens
Source: Enrichr library Rummagene kinases
Set type: gene sets mined from supplementary tables of open-access papers
Resource: https://rummagene.com/

Genes (431):
DPYSL5, HSP90AB1, H2BC13, YWHAH, ZFR, CRMP1, RUVBL2, SF3B3, HSPA9, SRGAP2, RPL7, G3BP2, PABPC4, RTCB, RPL34, EIF3L, SNRPC, VAPA, GABBR1, H2AC7, TSLIG3B, RPS7, DDX1, EIF3K, ILF3,
RPSA2, TRIM28, TBC1D10C, RPS26P11, ANKRD35, RPS16, ZC2HC1A, CAPRIN1, FXR1, ISLR2, MAP1S, HNRNPC, EIF3B, RPL4, DLAT, DDX6, CNTNAP1, RPS13, EIF3C, KIF5C, KIDINS220, PRDX2, COX20, RPL19, PAFAH1B2,
PRSS1, NEMF, LRSAM1, MTCL3, PDHB, MASTL, RPL28, HNRNPA1L3, TUBB2B, COL1A1, RPL12, MAP1LC3B2, SLC25A5, RPL13A, SFPQ, RNMT, GRIPAP1, PCCA, AGL, BCLAF1, SRSF3, DSG1, NEFM, CLIP1, PHB1,
SYNCRIP, RPL9, CEP170, RAB3GAP1, HNRNPUL2, HSP90AA4P, ING5, COPA, USP10, PPFIA2, ELAVL4, RAB6B, DHX15, HSP90B1, RPS26, MAP1B, DLG3, LRFN5, UCKL1, PDHA1, CPSF1, SNRPD3, DCLK1, RPL15, MARK3,
GAP43, PDE4D, SRSF1, DSP, RPL27A, PRKRA, RPL35A, LYZ, HSP90B2P, DHX30, SYT7, ZNF841, TNIK, HNRNPA1, RPL8, RPL21, ATP2B1, WDR33, WASHC4, HSPA8, RPL14, FARP1, ALB, HNRNPA2B1, CTNNA2,
OGDH, DCX, FMNL2, JUP, XRCC5, MAPT, GTF2I, RPS11, CTNND2, CYFIP2, SLC25A1, RTRAF, CCAR2, RPLP1, EWSR1, RPLP2, EIF3F, PRSS3, RPLP0P6, HNRNPA0, IGF2BP2, DLD, ATP5PO, NRP1, PRSS2,
ADD2, NLGN1, CPSF2, ALDH7A1, PC, DHX29, MED27, PAFAH1B1, RPS3A, DYNC1I2, ILF2, TXN, CNTN1, HNRNPA1L2, KRT14, DAB2IP, RPL5, IGF2BP1, NUCLEOLIN, CLIP2, YWHAB, HSPA1B, SF3B1, RPL27, MTDH,
NEFL, ZNF836, PLXNA2, RPLP0, RABL6, ALYREF, H1-4, UCK2, KRT16, HNRNPU, HSPA12A, EPS15L1, HSPA5, C2CD5, DDB1, CAMK2B, DCTN1, KRT71, KRT9, RPL26L1, G3BP1, MAP7D1, CUL3, KRT6B, HNRNPK,
RPS4X, KCNB2, PAICS, TLK1, ERC1, GPRIN1, HNRNPCL2, MATR3, RPL30, NDEL1, KLC1, PDE4B, KRT6A, DPYSL2, DPYSL3, ELMO1, PRDX1, PPP1R3F, HCN4, YWHAG, MTMR3, RPS9, BCR, RAC1, RPS8,
KRT17, ACTC1, EEF1B2, HSD17B10, HNRNPCL4, RPL18, KRT2, CDH7, SMARCC2, PCDHGB6, YWHAZ, SF3B2, RPL26, DYNC1LI2, PRSS3P2, NAV1, VAPB, LRPPRC, ACOT7, HNRNPR, KRT86, RPS23, HNRNPAB, SNRPD2, HNRNPCL1,
CASK, ATXN2L, UBA52, RPS19, AP2M1, KRT10, RPL24, ERH, RPL6, EBF1, RPS5, RPSA, RBMX, GYS1, MCCC1, RPS20, PCMT1, LSM14A, MTSS2, EIF3A, YBX1, FIP1L1, MARCKS, RPS2, CTNNB1,
HNRNPL, DLST, RPS12, RPL13, CLTC, ATP5F1A, SMARCA4, FLG2, UPRT, DECR1, RPS6, KHDRBS1, RPS18, TDRD6, MAP4K4, KRT6C, RPS3, RPS25, DDX17, DDX3X, KRT33A, ATP1A3, RPS15A, ZNF267, DUT,
SRSF7, KRT5, RPL18A, RACK1, MYO1B, DBT, AAK1, GAPDH, EEF1G, SSBP1, TUBB3, RPL29, AP2B1, MCCC2, KIF2A, RUFY3, ELAVL2, TUBA1B, SFN, PARP1, UBAP2L, INA, GYG1, H3-3A, THRAP3,
RPL11, HNRNPD, PCCB, DSC1, KRT75, PAFAH1B3, DDX5, IGF2BP3, CAMSAP2, TUBB4B, KRT1, EPRS1, EIF3CL, RELCH, PABPC3, RPL10A, PDHX, HRNR, HNRNPM, RPL3, H1-10, SLC25A3, TECR, AGAP1, RPL23A,
RPS24, PPIA, PRPF19, TLK2, XRCC6, HNRNPUL1, EDIL3, GSTP1, AP2A1, HACD3, PABPC1, IMMT, CIRBP, HSPD1, RPS17, RPS14, FUS, HSP90AB3P, DPP10, B9D1, NUDT21, MYO5A, PGAM5, HNRNPA3, MAP4,
PTEN, CDSN, NCKAP1, DHX9, TUBB2A, RPL17, MAP2, TAF15, VDAC2, SH3GLB1, DDX24, WDR47, HSP90AA1, PHB2, ACTG1, CKAP4, AP2A2, PPP1R12A, MAP1LC3B, SNRPD1, HNRNPH1, RNF214, PPP1CB, SND1, SHROOM3,
ARHGEF12, FXR2, HP1BP3, SPTAN1, AP3D1, NAA50, PRPH, NPM1, WDR37, RPL31, SAFB, NONO, DYRK1A, VIM, TUBB, LARP1, TRIM21, RPL22, NXF1, NIPSNAP1, GTPBP1, KRT78, RPS10, CSDE1, NCAM2,
H3-5, CMAS, EPB41L3, UPF1, RPL7A, YWHAE

Gene set: PMC10025425-mmc3.xlsx-TLK2 CNCR1-gene TLK2
Study: PMC10025425
